Guide to Pharmacology Chemical Ligands of Receptors
Organism: Homo sapiens
Source: Harmonizome
Chemical ligand-receptor interactions curated by experts

## gefitinib
Genes: EGFR

## L-366 509
Genes: OXTR

## dromostanolone propionate
A steroid ester that has formula C23H36O3. (Chemical Entities of Biological Interest Ontology, CHEBI_31523)
Genes: AR

## CGP 23996
Genes: SSTR1, SSTR2, SSTR3, SSTR4, SSTR5

## MRS1191
Genes: ADORA1, ADORA2A, ADORA2B, ADORA3

## eprosartan
Genes: AGTR1

## sulpiride
Genes: CA1, CA12, CA7, DRD2, DRD3

## minoxidil
A pyrimidine N-oxide that is pyrimidine-2,4-diamine 3-oxide substituted by a piperidin-1-yl group at position 6. (Chemical Entities of Biological Interest Ontology, CHEBI_6942)
Genes: KCNJ11, KCNJ8

## oleoyl-thiophosphate
Genes: LPAR1, LPAR2, LPAR3

## cyclizine
Genes: HRH1

## compound 3 [PMID:21310611]
Genes: GPR119

## olmesartan
A biphenylyltetrazole that has formula C24H26N6O3. (Chemical Entities of Biological Interest Ontology, CHEBI_48416)
Genes: AGTR1

## MK-678
Genes: SSTR2, SSTR3, SSTR5

## ACTH-(11-24)
Genes: MC2R

## CP-481 715
Genes: CCR1

## methotrexate
A pteridine that has formula C20H22N8O5. (Chemical Entities of Biological Interest Ontology, CHEBI_44185)
Genes: DHFR

## BMS compound 4c
Genes: P2RY1

## triamcinolone acetonide
A synthetic glucocorticoid that is the 16,17-acetonide of triamcinolone. Used to treat various skin infections. (Chemical Entities of Biological Interest Ontology, CHEBI_71418)
Genes: NR3C1

## miglitol
Genes: MGAM

## calhex 231
Genes: CASR

## sarafotoxin S6c
Genes: EDNRB

## vigabatrin
Genes: ABAT, SLC32A1

## spirapril
Genes: ACE

## BIM 23295
Genes: SSTR3, SSTR4

## tropicamide
Genes: CHRM3

## sibutramine
Genes: KCND3, SLC6A2, SLC6A3, SLC6A4

## NVP 231
Genes: CERK

## ezetimibe
A beta-lactam that is azetidin-2-one which is substituted at 1, 3, and 4 by p-fluorophenyl, 3-(p-fluorophenyl)-3-hydroxypropyl, and 4-hydroxyphenyl groups, respectively (the 3R,3'S,4S enantiomer). (Chemical Entities of Biological Interest Ontology, CHEBI_49040)
Genes: NPC1L1

## ramelteon
Genes: MTNR1A, MTNR1B

## SCH 40338
Genes: PTAFR

